GO term: positive regulation of phosphate metabolic process
Species: Bos taurus
Database: Gene Ontology annotations
Description: Any process that activates or increases the frequency, rate or extent of the chemical reactions and pathways involving phosphates.
Identifier: GO:0045937
Synonyms: positive regulation of phosphate metabolism; up regulation of phosphate metabolic process; up-regulation of phosphate metabolic process; upregulation of phosphate metabolic process
Parent terms: is a positive regulation of metabolic process
Regulates: positively regulates phosphate-containing compound metabolic process
Child terms with annotated genes: positive regulation of dephosphorylation (1); positive regulation of phosphorylation (46)
Aspect: biological process
Evidence codes: IEA electronic annotation

Genes annotated directly (1):
- SRC (SRC proto-oncogene, non-receptor tyrosine kinase): involved in, IEA

Further genes annotated to more specific terms (46):
- ITGB1BP1 (integrin subunit beta 1 binding protein 1)
- ETAA1 (ETAA1 activator of ATR kinase)
- RAC1 (Rac family small GTPase 1)
- FGF1 (fibroblast growth factor 1)
- RAP1A (RAP1A, member of RAS oncogene family)
- VEGFA (vascular endothelial growth factor A)
- PPIA (peptidylprolyl isomerase A)
- DHX34 (DExH-box helicase 34)
- ARL2BP (ADP ribosylation factor like GTPase 2 binding protein)
- RHOA (ras homolog family member A)
- GLMN (glomulin, FKBP associated protein)
- EGFR (epidermal growth factor receptor)
- CIB1 (calcium and integrin binding 1)
- CIMAP3 (ciliary microtubule associated protein 3)
- CLIP3 (CAP-Gly domain containing linker protein 3)
- ADCYAP1 (adenylate cyclase activating polypeptide 1)
- HES1 (hes family bHLH transcription factor 1)
- SDCBP (syndecan binding protein)
- FGF2 (fibroblast growth factor 2)
- MAP3K7 (mitogen-activated protein kinase kinase kinase 7)
- TIGAR (TP53 induced glycolysis regulatory phosphatase)
- MRNIP (MRN complex interacting protein)
- EREG (epiregulin)
- WEE2 (WEE2 oocyte meiosis inhibiting kinase)
- DSCAM (DS cell adhesion molecule)
- ARRB1 (arrestin beta 1)
- IL15 (interleukin 15)
- FZD7 (frizzled class receptor 7)
- DSTYK (dual serine/threonine and tyrosine protein kinase)
- RAPGEF2 (Rap guanine nucleotide exchange factor 2)
- LMO4 (LIM domain only 4)
- RACK1 (receptor for activated C kinase 1)
- STRADA (STE20 related adaptor alpha)
- PTGS2 (prostaglandin-endoperoxide synthase 2)
- RIPK1 (receptor interacting serine/threonine kinase 1)
- MAD2L2 (mitotic arrest deficient 2 like 2)
- C3 (complement C3)
- IL34 (interleukin 34)
- MT3 (metallothionein 3)
- CREBL2 (cAMP responsive element binding protein like 2)
- LEP (leptin)
- THBS1 (thrombospondin 1)
- HMGA2 (high mobility group AT-hook 2)
- MYDGF (myeloid derived growth factor)
- DDRGK1 (DDRGK domain containing 1)
- RARRES2 (retinoic acid receptor responder 2)
